Organism: Bos taurus
Source: Gene Ontology annotations
Aspect: biological process
Evidence codes: IBA biological aspect of ancestor

Genes annotated directly (1):
- KNTC1 (kinetochore associated 1): involved in, IBA

GO term: protein localization to kinetochore involved in kinetochore assembly
Any protein localization to kinetochore that is involved in kinetochore assembly.
Identifier: GO:1903394
Synonyms: protein localisation to kinetochore involved in kinetochore assembly
Parent terms: is a protein localization to kinetochore; part of kinetochore assembly
